THOC1 (Homo sapiens): relations recorded in MSigDB transcription factor motif sets

THOC1 has its expression controlled by ATF2; ATF3; CREB1; JUN; ZBTB14.